Organism: Rattus norvegicus
Source: Alliance of Genome Resources disease annotations
Evidence codes: IEA electronic annotation

Associated genes (1):
- Mtfmt (mitochondrial methionyl-tRNA formyltransferase): implicated via orthology, IEA based on MTFMT (Hsa)

Disease: combined oxidative phosphorylation deficiency 15
A combined oxidative phosphorylation deficiency that has material basis in homozygous or compound heterozygous mutation] in the MTFMT gene on chromosome 15q22.31.
Identifier: DOID:0111491
Synonyms: COMBINED OXIDATIVE PHOSPHORYLATION DEFECT TYPE 15; COXPD15
Parent terms: is a autosomal recessive disease; is a combined oxidative phosphorylation deficiency
